GO term: vacuolar transport
Species: Saccharomyces cerevisiae S288C
Database: Gene Ontology annotations
Description: The directed movement of substances into, out of or within a vacuole.
Identifier: GO:0007034
Parent terms: is a intracellular transport
Child terms with annotated genes: protein targeting to vacuole (107); Golgi to vacuole transport (28); lysosomal transport (1); late endosome to vacuole transport (64)
Aspect: biological process
Evidence codes: IBA biological aspect of ancestor; IDA direct assay; IEA electronic annotation; IGI genetic interaction; IMP mutant phenotype

Genes annotated directly (18):
- ATG27 (Atg27p): involved in, IBA
- AVT1 (Avt1p): involved in, IMP PMID:11274162
- BRO1 (Bro1p): involved in, IMP PMID:12668726
- CCZ1 (Ccz1p): involved in, IMP PMID:11590240; IBA
- EMP70 (Emp70p): involved in, IGI with TMN3 PMID:20526336; IGI with TMN2 PMID:20526336; IBA
- MRL1 (Mrl1p): involved in, IMP PMID:11470415; IBA
- PEP1 (type I sorting receptor): involved in, IMP PMID:8187177; IEA
- PHS1 (enoyl-CoA hydratase PHS1): involved in, IMP PMID:16943325
- TMN2 (Tmn2p): involved in, IGI with TMN3 PMID:20526336; IGI with EMP70 PMID:20526336; IBA
- TMN3 (Tmn3p): involved in, IGI with TMN2 PMID:20526336; IGI with EMP70 PMID:20526336
- VFA1 (Vfa1p): involved in, IMP PMID:21777356; IBA
- VMA6 (H(+)-transporting V0 sector ATPase subunit d): involved in, IDA PMID:8509410; IMP PMID:8509410; IBA
- VPS1 (dynamin-like GTPase VPS1): involved in, IMP PMID:8299420
- VPS41 (Vps41p): involved in, IBA
- VTC1 (Vtc1p): involved in, IDA PMID:17079729; IMP PMID:17079729; IMP PMID:37066886
- VTC2 (vacuolar transporter chaperone): involved in, IDA PMID:17079729; IMP PMID:17079729
- VTC3 (vacuolar transporter chaperone): involved in, IDA PMID:17079729; IMP PMID:17079729; IMP PMID:37066886
- VTC4 (Vtc4p): involved in, IDA PMID:17079729; IMP PMID:17079729; IMP PMID:37066886

Genes annotated directly: involved in, IEA (13):
BSD2, CHM7, DID2, DID4, SNF7, SNF8, SRN2, STP22, VPS20, VPS24, VPS28, VPS60, YNR065C

Complexes and other annotated entities (1):
- Vacuolar transporter chaperone complex, VTC3 variant: involved in, IMP PMID:37066886

Further genes annotated to more specific terms (143):
APE1, APL2, APL4, APL5, APL6, APM1, APM2, APM3, APM4, APS1, APS3, ARL1, ARP2, ATG1, ATG10, ATG11, ATG12, ATG13, ATG14, ATG16, ATG18, ATG2, ATG20, ATG21, ATG23,
ATG3, ATG34, ATG4, ATG41, ATG5, ATG7, ATG8, ATG9, BET3, BOR1, CDC48, COG1, COG2, COG3, COG4, COG5, COG6, COG7, COG8, COS1, COS10, COS12, COS2, COS3, COS4,
COS5, COS6, COS7, COS8, COS9, DDI1, EAR1, ELO2, ELO3, ENT3, ENT5, GGA1, GGA2, HFL1, HSE1, IST1, LOA1, MMS2, MON1, MON2, MUK1, MVB12, MVP1, OSH7, PEP12,
PEP3, PEP4, PEP5, PEP7, PKH1, PKH2, RAS2, ROY1, RSP5, SEC14, SEC27, SEC28, SNX4, SPL2, SSH4, SYN8, TLG2, TRE1, TRE2, TRS130, TRS85, UBC13, VAC8, VAM7, VID24,
VMA3, VPS13, VPS15, VPS16, VPS21, VPS25, VPS27, VPS3, VPS30, VPS33, VPS34, VPS36, VPS38, VPS4, VPS45, VPS51, VPS52, VPS53, VPS54, VPS55, VPS61, VPS62, VPS63, VPS64, VPS65,
VPS68, VPS69, VPS70, VPS71, VPS73, VPS8, VPS9, VTA1, VTH1, VTH2, VTI1, YNR066C, YPP1, YPT1, YPT52, YPT53, YPT6, YPT7
